Organism: Homo sapiens
Source: GeneSigDB
Tissue: Prostate
Study organism: Human
Platform: affy_U133A
Source paper: PMID 16510604, Table21

Genes (67):
ABAT ABCC4 ACP3 ACTA2 ACTG2 ALDH1A3 ALDH3A2 ANKRD1 ANXA3 CALR CCN1 CDC50B CIRBP CNN1 CPE CSRP1 CTBS CYP39A1 DHRS7 DMXL1 DPP4 EGR1 EIF5A EPHX2 GHR
GMPR GSTT1 HGD IQGAP2 KIF5C KLF6 KLK2 KLK3 KRT18 LAMP2 LMOD1 MATN2 MEIS2 MSMB MT1F MYH11 MYLK PART1 PCP4 PDE4B PDZRN3 PLN PTGDS PTPRN2 QDPR
RAB3B RDH11 RPL27 RPL27A RPL37A RPS11 SCP2 SFRP1 SORD STAG2 TAGLN TAOK3 TIPARP TPM2 TRPM8 TSPAN1 ZFP36

Signature: Prostate_Stanbrough06_86genes
Table 2. Genes expressed at higher levels in primary prostate cancer
